Relations of Homo sapiens GSE1 in curated interaction databases, through Pathway Commons

GSE1 interacts with ALG13 (BioGRID) [PMID 29395067]; APEX1 (BioGRID) [PMID 28986522]; AR (IntAct/BioGRID) [PMID 28611094, 33640491, 34585037, 35785414]; ASB3 (BioGRID) [PMID 33961781]; ASF1A (BioGRID) [PMID 34079125]; ATF1 (BioGRID) [PMID 22939629]; BCOR (BioGRID) [PMID 33722704]; BECN1 (IntAct) [PMID 22081109]; C1orf94 (IntAct/BioGRID) [PMID 25416956, 29892012, 32296183]; CADPS (BioGRID) [PMID 32296183]; CARD10 (IntAct/BioGRID) [PMID 32296183]; CBFA2T3 (BioGRID) [PMID 26593974]; CDC5L (IntAct/BioGRID) [PMID 17043677, 31413325]; CEP135 (BioGRID) [PMID 34079125]; CEP63 (IntAct/BioGRID) [PMID 17043677, 31413325]; CEP70 (IntAct/BioGRID) [PMID 29892012]; CFAP206 (IntAct/BioGRID) [PMID 25416956]; CHD3 (BioGRID) [PMID 35831314]; CHD4 (BioGRID) [PMID 35831314]; CPSF1 (BioGRID) [PMID 29395067]; CRYAA (BioGRID) [PMID 33961781]; DGCR6 (BioGRID) [PMID 24722188]; DOK4 (IntAct/BioGRID) [PMID 26186194, 28514442, 33961781]; DTX2 (BioGRID) [PMID 35198878]; EEF1AKMT2 (BioGRID) [PMID 33961781].
GSE1 interacts with EIF4G1 (BioGRID) [PMID 24248602]; ELAVL1 (BioGRID) [PMID 19322201]; EN1 (IntAct/BioGRID) [PMID 35140242]; ERG (IntAct/BioGRID) [PMID 35140242]; EXOSC6 (BIND/BioGRID) [PMID 15231747]; EYA2 (IntAct/BioGRID) [PMID 27880917]; FAM136A (IntAct/BioGRID) [PMID 28514442, 33961781]; FEV (IntAct/BioGRID) [PMID 35140242]; FGF1 (IntAct/BioGRID) [PMID 26186194, 28514442, 33961781]; FHIP1B (IntAct) [PMID 34882091]; FOXI1 (IntAct/BioGRID) [PMID 35140242]; FOXL1 (IntAct/BioGRID) [PMID 35140242]; FOXQ1 (IntAct/BioGRID) [PMID 35140242]; FUS (BioGRID) [PMID 22939629]; GATA1 (IntAct/BioGRID) [PMID 35140242]; GATA2 (IntAct/BioGRID) [PMID 35140242]; GATA3 (IntAct/BioGRID) [PMID 35140242]; GCM1 (IntAct/BioGRID) [PMID 35140242]; GOLGA2 (IntAct/BioGRID) [PMID 25416956, 29568061, 29892012, 32296183, 34079125]; GRSF1 (BioGRID) [PMID 32645484]; GTF2I (BioGRID) [PMID 35831314]; GUSBP5 (BioGRID) [PMID 33961781]; H2BC20P (IntAct/BioGRID) [PMID 30021884]; HAO2 (IntAct/BioGRID) [PMID 28514442, 33961781]; HDAC1 (IntAct/BioGRID) [PMID 21258344, 23752268, 26496610, 28514442, 33961781, 34709266 and 2 more].
GSE1 interacts with HDAC2 (IntAct/BioGRID) [PMID 12493763, 21258344, 23752268, 26949739, 35271311, 35831314]; HMG20A (IntAct/BioGRID) [PMID 26496610, 28514442, 33961781]; HMG20B (IntAct/BioGRID) [PMID 26186194, 28514442, 33961781, 35831314]; HNF1B (IntAct/BioGRID) [PMID 35140242]; HNF4A (IntAct/BioGRID) [PMID 35140242]; INSIG2 (BioGRID) [PMID 32322062]; ISX (IntAct/BioGRID) [PMID 35140242]; ITFG1 (BioGRID) [PMID 25437307]; KDM1A (IntAct/BioGRID) [PMID 12493763, 16079794, 21258344, 34079125, 34709266, 35831314]; KLF15 (IntAct/BioGRID) [PMID 35140242]; KLF3 (IntAct/BioGRID) [PMID 35140242]; KLF5 (IntAct/BioGRID) [PMID 35140242]; LENG8 (IntAct/BioGRID) [PMID 32296183]; LHX3 (BioGRID) [PMID 33961781]; LLGL2 (IntAct/BioGRID) [PMID 28514442, 33961781]; MAPK3 (IntAct/BioGRID) [PMID 26496610]; MTA1 (BioGRID) [PMID 35831314]; MTA2 (BioGRID) [PMID 35831314]; MTA3 (BioGRID) [PMID 21258344]; MYC (BioGRID) [PMID 30415952]; MYOD1 (IntAct/BioGRID) [PMID 35140242]; NAA40 (BioGRID) [PMID 33916271]; NFIA (IntAct/BioGRID) [PMID 35140242]; NFIB (IntAct/BioGRID) [PMID 35140242]; NFIC (IntAct/BioGRID) [PMID 35140242].
GSE1 interacts with NFIX (IntAct/BioGRID) [PMID 35140242]; NINL (IntAct/BioGRID) [PMID 26638075]; NR2C2 (BioGRID) [PMID 30463901]; NR2E1 (BioGRID) [PMID 18391013]; NR3C1 (BioGRID) [PMID 28611094, 31182584]; NTRK1 (BioGRID) [PMID 25921289]; NUDT18 (IntAct/BioGRID) [PMID 16189514]; NUP35 (BioGRID) [PMID 32344865]; NUP43 (BioGRID) [PMID 37689310]; NUP50 (BioGRID) [PMID 34079125]; OVOL2 (BioGRID) [PMID 33961781]; PAX2 (IntAct/BioGRID) [PMID 35140242]; PAX6 (IntAct/BioGRID) [PMID 35140242]; PAX7 (IntAct/BioGRID) [PMID 35140242]; PAX8 (IntAct/BioGRID) [PMID 35140242]; PAX9 (IntAct/BioGRID) [PMID 35140242]; PHF21A (BioGRID) [PMID 34709266]; PHIP (BioGRID) [PMID 31753913]; PRDM1 (IntAct/BioGRID) [PMID 35140242]; RALBP1 (IntAct/BioGRID) [PMID 25416956, 29892012]; RANBP9 (BioGRID) [PMID 34383978, 35833506]; RBBP4 (BioGRID) [PMID 35831314]; RBBP7 (BioGRID) [PMID 35831314]; RBM48 (IntAct/BioGRID) [PMID 16169070]; RBPMS (IntAct/BioGRID) [PMID 16189514, 29892012].
GSE1 interacts with RCOR1 (BioGRID) [PMID 33961781, 34709266, 35831314]; RCOR3 (IntAct/BioGRID) [PMID 16189514, 19060904, 25416956, 29892012, 32296183, 32814053]; RIGI (BioGRID) [PMID 32513696]; RNF113A (BioGRID) [PMID 35819319]; RNF123 (BioGRID) [PMID 29676528]; RNF4 (BioGRID) [PMID 29180619]; RNGTT (BioGRID) [PMID 29395067]; RUNX1T1 (IntAct/BioGRID) [PMID 25416956, 29892012]; SFMBT1 (IntAct/BioGRID) [PMID 27705803]; SHARPIN (BioGRID) [PMID 33961781]; SIN3A (BioGRID) [PMID 35831314]; SMG7 (BioGRID) [PMID 29395067]; SNAI1 (IntAct/BioGRID) [PMID 26186194, 28514442, 33961781]; SNRNP40 (BioGRID) [PMID 37689310]; SOX15 (IntAct/BioGRID) [PMID 35140242]; SOX2 (IntAct/BioGRID) [PMID 28794006, 35140242]; SOX5 (IntAct/BioGRID) [PMID 35140242]; SOX6 (IntAct/BioGRID) [PMID 35140242]; SP100 (BioGRID) [PMID 31753913]; SP7 (IntAct/BioGRID) [PMID 35140242]; SRPK2 (BioGRID) [PMID 26167880]; SUPT5H (BioGRID) [PMID 29395067]; SYNE3 (BioGRID) [PMID 34079125]; TAF1 (BioGRID) [PMID 31753913]; TBR1 (IntAct/BioGRID) [PMID 35140242].
GSE1 interacts with TBXT (IntAct/BioGRID) [PMID 35140242]; TCF3 (BioGRID) [PMID 22354994]; TCF4 (IntAct/BioGRID) [PMID 25609649, 28514442, 33961781]; TEAD1 (IntAct/BioGRID) [PMID 35140242]; TEKT4 (IntAct/BioGRID) [PMID 25416956, 29892012]; TFIP11 (IntAct/BioGRID) [PMID 32296183]; TIPARP (BioGRID) [PMID 35439318]; TLE3 (BioGRID) [PMID 37689310]; TLX1 (IntAct/BioGRID) [PMID 35140242]; TLX2 (IntAct/BioGRID) [PMID 35140242]; TLX3 (IntAct/BioGRID) [PMID 35140242]; TNIK (IntAct/BioGRID) [PMID 17043677, 31413325]; TRAF2 (IntAct/BioGRID) [PMID 32296183]; TRIM25 (BioGRID) [PMID 29117863]; TRIM27 (IntAct/BioGRID) [PMID 29892012, 32296183]; TRIM66 (BioGRID) [PMID 31753913]; TRIP6 (IntAct/BioGRID) [PMID 25416956, 29892012]; TULP3 (IntAct/BioGRID) [PMID 23414517]; XRCC6 (IntAct/BioGRID) [PMID 16169070]; ZMYM2 (BioGRID) [PMID 32891193, 35831314]; ZMYND19 (IntAct/BioGRID) [PMID 32296183]; ZMYND8 (BioGRID) [PMID 31753913]; ZNF217 (BioGRID) [PMID 35831314]; ZNF524 (BioGRID) [PMID 33961781].
GSE1 is in a complex with CHD3 (CORUM) [PMID 12493763]; CHD4 (CORUM) [PMID 12493763]; GTF2I (CORUM) [PMID 12493763]; HDAC1 (CORUM) [PMID 12493763, 16079794]; HDAC2 (CORUM) [PMID 12493763, 16079794]; HMG20B (CORUM) [PMID 12493763, 16079794]; KDM1A (CORUM) [PMID 12493763, 16079794]; MTA1 (CORUM) [PMID 12493763]; MTA2 (CORUM) [PMID 12493763]; PHF21A (CORUM) [PMID 12493763, 16079794]; RBBP4 (CORUM) [PMID 12493763]; RBBP7 (CORUM) [PMID 12493763]; RCOR1 (CORUM) [PMID 12493763, 16079794]; SIN3A (CORUM) [PMID 12493763]; ZMYM2 (CORUM) [PMID 12493763, 16079794]; ZMYM3 (CORUM) [PMID 12493763]; ZNF217 (CORUM) [PMID 12493763, 16079794]; ZNF516 (CORUM) [PMID 16079794].